Organism: Homo sapiens
Source: Harmonizome dataset HMDB Metabolites of Enzymes
Set type: metabolite
Association: protein-metabolite associations by manual literature curation
Measurement: association by literature curation

Genes (34):
- CPT1B (carnitine palmitoyltransferase 1B)
- MOGAT2 (monoacylglycerol O-acyltransferase 2)
- LIPG (lipase G, endothelial type)
- DGAT2 (diacylglycerol O-acyltransferase 2)
- PLB1 (phospholipase B1)
- APOE (apolipoprotein E)
- MOGAT3 (monoacylglycerol O-acyltransferase 3)
- CPT1A (carnitine palmitoyltransferase 1A)
- MGLL (monoglyceride lipase)
- PNPLA3 (patatin like domain 3, 1-acylglycerol-3-phosphate O-acyltransferase)
- LIPF (lipase F, gastric type)
- SLC27A1 (solute carrier family 27 member 1)
- PNPLA4 (patatin like domain 4, phospholipase and triacylglycerol lipase)
- LIPA (lipase A, lysosomal acid type)
- MOGAT1 (monoacylglycerol O-acyltransferase 1)
- P4HB (prolyl 4-hydroxylase subunit beta)
- APOB (apolipoprotein B)
- LIPC (lipase C, hepatic type)
- APOA5 (apolipoprotein A5)
- CD36 (CD36 molecule (CD36 blood group))
- PNLIPRP2 (pancreatic lipase related protein 2 (gene/pseudogene))
- APOC3 (apolipoprotein C3)
- CETP (cholesteryl ester transfer protein)
- LPL (lipoprotein lipase)
- APOA4 (apolipoprotein A4)
- CEL (carboxyl ester lipase)
- APOA1 (apolipoprotein A1)
- PNLIPRP1 (pancreatic lipase related protein 1)
- MTTP (microsomal triglyceride transfer protein)
- CPT2 (carnitine palmitoyltransferase 2)
- CES1 (carboxylesterase 1)
- LIPE (lipase E, hormone sensitive type)
- PNLIP (pancreatic lipase)
- DGAT1 (diacylglycerol O-acyltransferase 1)

Gene list: TG(22:6(4Z,7Z,10Z,13Z,16Z,19Z)/14:1(9Z)/22:6(4Z,7Z,10Z,13Z,16Z,19Z))
Link: http://www.hmdb.ca/metabolites/HMDB55907
